Kinase: PRKACB (protein kinase cAMP-activated catalytic subunit beta)
Species: Homo sapiens
Database: KEA3, ARCHS4.coexp library
Content: genes co-expressed with the kinase across public RNA-seq samples

Co-expressed genes (300):
CLVS2, NAP1L2, PHYHIP, KCNC2, SLC24A2, GDI1, WASF1, NCDN, KBTBD11, SHC3, TMEM59L, YWHAH, TUBB4A, ATP9A, NAP1L5, PLEKHB1, MBP, KIAA1549L, PAFAH1B1, SPARCL1, SERPINI1, NRXN3, PNMA2, SYN1, ANK2,
ADAM23, NAPB, DLG4, ADCY1, SCAMP5, ATRNL1, C1QL3, PNMA8B, RTN1, PSD, UNC5A, LONRF2, GUCY1B1, CLASP2, SYNDIG1, RASGRF2, KNDC1, CNTNAP4, VAMP2, RASGRF1, CADM2, DLG2, KIF1A, BRSK1, KIF5C,
CREG2, NDRG4, RBFOX1, SVOP, SV2A, SYN2, IDS, RNF11, CTNND2, GABRA5, PAK1, KCNIP4, APBA1, MYO5A, ATP2B3, CAMK2A, PLCB1, KIF1B, MOBP, ATP6V1G2, CLSTN3, NETO1, PPP3R1, CA11, CAMKV,
FOLH1, NDRG2, KIF3C, KIDINS220, SH3GL2, MAPK8IP1, ARPP21, RAPGEF4, VSNL1, PPP3CB, PGM2L1, LRP1B, SEPTIN3, RAPGEF2, RAB6B, SPOCK1, GRM5, NMNAT2, ANKS1B, CAMK2B, CLIP3, ERC2, CAMKK2, CEND1, OLFM1,
STXBP5L, PNMA8A, ATP1A3, SEZ6L, LYNX1, SYT16, HNRNPKP5, SULT4A1, JPH4, CLSTN1, TSPAN7, KCNA2, SEPTIN5, NSF, DOCK3, SNAP91, ZNF365, DYNC1I1, OPCML, GNAO1, SLC6A17, DCLK1, SERINC1, ATP6V1A, SV2B,
CTNNA2, GPRASP1, PJA2, CNKSR2, NDFIP1, CPLX2, APLP1, CAMK2N1, OTUD7A, GABBR2, SLC12A5, AKAP11, ATP6V0E2, CPLX1, FAM131B, TTLL7, NCAM2, GRIN2B, NRXN2, MAPK10, SLC8A1, ATP2B2, IQSEC3, RALYL, NAP1L3,
GABRG2, MYT1L, ADAM11, NCAM1, GABRA1, PPP3CA, RUFY3, PACSIN1, MAGEE1, ATP8A1, MTURN, CAMK4, PREPL, TESPA1, CNTNAP1, SGIP1, GABRB2, SNAP25, SYNGR1, GRIN1, PPFIA2, DNAJC6, SRCIN1, NRGN, PLPPR4,
SLC8A2, NSG2, STXBP1, BTBD8, CLCN4, GABRG1, TMOD2, AK5, GAS7, KCNJ9, ATP8A2, SCN2A, CADM3, CACNB4, YWHAG, MPPED1, SYT1, FRMPD4, EPS15, PRRT2, PPP2R2B, SCN8A, SLC2A13, SYP, SCN2B,
B3GAT1, TMEM151A, PHF24, RIMS3, SNCB, RUNDC3A, PI4KA, RAB3A, NGEF, CYFIP2, DNM1, KCNT1, CALM3, CSRNP3, SPTAN1, NRCAM, ENO2, HPCAL4, KALRN, RCAN2, MAP1A, MICU3, AGAP2, KCNC1, CDK5R1,
RGS7BP, PRKAR1B, TRIM2, ATL1, AKAP6, ACSL6, DNM3, RAPGEF5, CHL1, KCNQ5, SNPH, CHN1, BSN, MAP2, CALN1, SPOCK2, GRIA4, PEX5L, SMIM43, APBB1, MAPRE2, NALCN, PRKCB, SLC17A7, UNC13A,
KCTD16, NLK, LANCL1, FRRS1L, FUT9, ST8SIA3, CNTN1, DLGAP1, NCS1, LGI3, ARNT2, TMEM151B, RTN3, TMEM130, PSD3, PPP2R2C, GABRD, THRA, ZBTB18, KIAA0513, ATP1B1, GPR158, RIMS1, CALM1, SYT11,
FAIM2, GABRA4, DIRAS2, MAPT, KCNA1, SEPTIN4, MAPRE3, SLC4A10, ARHGEF9, MAPK8IP2, SCN3B, RPH3A, GRIN2A, TPPP, RAB3C, ADAM22, GABBR1, DOK6, PLP1, KIF3A, STX1B, KIF5A, HSPA12A, ADGRB3, SLC9A6
